Compound: ATROPINE SULFATE
Species: Homo sapiens
Database: DGIdb

Targets (4):
- CHRM3 (cholinergic receptor muscarinic 3): inhibitor; ChEMBL
- GRP (gastrin releasing peptide): NCI
- CHRM2 (cholinergic receptor muscarinic 2): inhibitor; ChEMBL
- CHRM1 (cholinergic receptor muscarinic 1): inhibitor; ChEMBL
